Organism: Rattus norvegicus
Source: TransmiR v3, literature

Activated microRNAs (1):
- rno-mir-203a: hypothalamic arcuate nucleus, ChIP, Luciferase reporter assay; PMID 37945654

Repressed microRNAs (1):
- rno-mir-652: Luciferase reporter assay; PMID 33116527

Transcription factor: Nr4a2 (nuclear receptor subfamily 4, group A, member 2)
